# negative regulation of PERK-mediated unfolded protein response

Organism: Xenopus tropicalis
Source: Gene Ontology annotations
Aspect: biological process
Evidence codes: IBA biological aspect of ancestor

Any process that stops, prevents or reduces the frequency, rate or extent of the PERK-mediated unfolded protein response.

Genes annotated directly (3):
- nck1 (NCK adaptor protein 1): involved in, IBA
- nck2 (NCK adaptor protein 2): involved in, IBA
- ptpn1 (protein tyrosine phosphatase non-receptor type 1): involved in, IBA

Identifier: GO:1903898
Synonyms: down regulation of endoplasmic reticulum unfolded protein response; PERK signaling; down regulation of PERK branch of UPR; down regulation of PERK-mediated unfolded protein response; down regulation of PKR-like ER kinase signal transduction; down regulation of UPR signaling by PERK stress sensor; down-regulation of endoplasmic reticulum unfolded protein response; PERK signaling
Parent terms: is a negative regulation of endoplasmic reticulum unfolded protein response; is a regulation of PERK-mediated unfolded protein response
Regulates: negatively regulates PERK-mediated unfolded protein response
